# uridine phosphorylase activity

Organism: Dictyostelium discoideum
Source: Gene Ontology annotations
Aspect: molecular function
Evidence codes: IBA biological aspect of ancestor

Catalysis of the reaction: uridine + phosphate = uracil + alpha-D-ribose 1-phosphate.

Genes annotated directly (2):
- udpA (uridine phosphorylase): enables, IBA
- udpB (uridine phosphorylase): enables, IBA

Identifier: GO:0004850
Parent terms: is a pyrimidine-nucleoside phosphorylase activity
